Phenotype: high forehead
Species: Mus musculus
Database: Mouse Genome Informatics, Mammalian Phenotype annotations of single-gene genotypes
Description: an abnormally increased height of the forehead
Identifier: MP:0030032
Parent terms: is a large forehead

Genes whose perturbation gives this phenotype (2):
- Fgf9 (fibroblast growth factor 9): Fgf9<Eks>/Fgf9<Eks> PMID:12140681
- Tmem53 (transmembrane protein 53): Tmem53<em1Ikeg>/Tmem53<em1Ikeg> PMID:33824347
